NCI H226
Homo sapiens, Harmonizome dataset BioGPS Cell Line Gene Expression Profiles

Set type: cell line
Association: gene-cell line associations by differential expression of gene across cell lines
Measurement: gene expression by microarray

High expression (888):
TNFSF18, TMEM40, PLCH2, FGD6, NFASC, IFI27, KLK15, NPPB, PDE1C, BNC1, PSG2, CERNA1, ARHGEF28, SLC12A8, PDCD1LG2, MIR622, SLC16A2, STXBP6, LALBA, SCN9A, PLA2G4C, DUOX1, MYOT, PSG5, ATP6V0E1,
TDP2, AP4S1, SAMD9, ZNF137P, ITSN1, NAV3, MX2, SNIP1, LTBP2, ANXA2P3, NFYB, GRM3, HEBP1, FKRP, UBTD1, ZG16, SP100, DRAM1, TMOD3, C2CD3, FADS3, ANXA2P1, H4C5, PSMA4, TNPO1,
PIGB, TWF1, SOD2, AFF1, CASP3, IFI35, NCKAP1, CFB, LHFPL2, HYI, CCL5, CCDC85C, PSG6, PSG7, HERC6, XAF1, C1S, PSG1, PSG3, DSC3, SLC15A3, CELA2A, GJA3, OAS2, OPRL1,
OLFML1, BDKRB1, IL6, CD40LG, KCND3, DUSP3, PIP4K2C, REG1CP, MAPK4, TRAPPC3, TBK1, DYNC1H1, ATP13A3, HSPB8, TXN, LOC79999, HACD1, IFI44, SRGAP2, ZMYM6, CLXN, LIMA1, TBC1D2B, EFNA2, BMP10,
RIT2, CPA4, EFEMP1, SQSTM1, MACF1, SLC25A30, CDK7, CDC40, TOGARAM1, IL21, PARP12, GCLM, RPS27L, PHTF2, LARP4, IFIT1, UAP1, CDK5RAP2, AVPR1A, GPR75, RNLS, IL6ST, ERC1, MATN2, SULT1A1,
TP53I3, NTRK1, DNMT3L, SLC22A4, AKR1C4, AGBL2, CRYGA, YAF2, HCCS, LIMCH1, CADM3, CDKL1, KRT33A, HTN3, MARCHF3, RTP4, PSG9, NGF, PSG4, CYP2B7P, MX1, ZNF671, ZFY, SLIT3, HAO2,
PAPPA, KRT34, FBXL8, QPCTL, IL18BP, F2RL3, ANKS1B, VRTN, GPR17, GADD45A, NOX3, DUSP14, IGLV4-60, PRPS1L1, MYH11, BMP8A, NMUR1, TXNRD1, KIAA0319, ANXA2P2, CD36, DNAJB4, KRT85, TREX1, ISCA1,
DAGLA, PRKACB, PSMA2, SNX24, AKAP4, TAP1, ADAM17, ANKRD34C, PAWR, RRAS2, TRMO, TRPV1, LRRC8D, C1QB, PLOD2, GNB3, SPATS2, SERPINA7, FLT3LG, CAPN11, FGF8, PKP4, FHL5, DERL2, TMEM43,
HRC, OAS3, KLF1, FRMPD4, SPATA31F2P, INSRR, CUL4B, LBX1, LMAN1L, PTGDR, PCDH11X, PPME1, MRPS15, GAS6, RAB40AL, RAB3GAP1, IFIT2, EIF3J, LRRK1, RSAD2, AP4E1, CD93, TRIM58, CDH4, ZSCAN31,
ZNF702P, SLFN12, ECM2, IFIT3, GZMH, HOXA2, DTNB, AFP, BTNL2, IL7R, NKX6-1, NRXN3, MRPL41, C1R, PRRG3, KCNE5, IL17B, FBN2, EPX, SLC9A7, KLRD1, GRIK3, PRDM14, ICE2, KIAA1661,
PSD, MBNL2, SLITRK3, ACKR3, HAO1, CALB2, LY9, OR2J3, TNFAIP1, CHRNB4, ACKR1, STAM, NEUROG1, HCG26, DST, TMEM9B, FGD2, ADH1A, ZNF510, TRIM16, AMPD1, CCDC57, PPIEL, ADAM2, RAB40A,
TNFSF14, KIR2DS2, FZD2, MIR22HG, SETD2, ADAMDEC1, SPATA6L, CIDEA, H2AC16, MUSK, OR12D2, MPZL1, DDX4, CERS4, PITX3, OR2B2, ATG13, TNNI3K, EIF2AK2, ZMYM4, TXNDC9, FGF3, CD160, IMP3, TMEM14B,
TTC1, GPR25, CDC42EP2, ZHX3, CASP4, KIR2DS4, SLC4A10, AGFG1, ANKRD26, DDX47, GHSR, PAPSS2, LYRM2, UBE2L6, RPL23AP53, PPP1R17, CLIP1, KIAA0087, CAP2, GSTT4, ZP2, NKX2-8, MIR600HG, PPIF, TOR1A,
DDR2, IQGAP1, TAX1BP1, GPR132, USP8, ACSBG1, ZNF480, MAFK, VTN, REC8, KRT7, KIR2DS5, ALDH1A2, H2BC4, WNT5B, ZFPM2, IFI44L, LCAT, GUCA1B, RWDD2A, SLC12A3, ADPRM, TTN, DOCK10, CMA1,
SLC6A20, EMC3, CPB1, PRDM12, CLN5, GRIA4, WWC1, KRT4, GKN1, IKZF4, DUSP1, INSL3, AEN, SEC14L5, CINP, IGSF6, CLEC1B, STX8, DLG1, SENP7, PAGE4, MEAF6, SPRR2C, SP110, TRAF3,
KRT8P12, KIR3DL3, OPRD1, HGC6.3, IRF9, DHX29, GSG1, ENTPD2, OXTR, TREH, IFNA7, AZI2, PLA2G2F, KRTAP5-9, ANGPTL3, TCP10L3, SLC28A1, H4C1, KCNJ14, NFE2L3, FCGR1A, SFTPD, LUZP1, SYNRG, PSORS1C1,
NR1I3, DEFA6, FAM204A, MTMR10, DNAH2, IL2RA, STAT1, MUC7, FCAR, MMP27, FGF20, DAZAP2, NUP42, ASAP2, IFIH1, PALS2, LINC00588, CDKN2B, NPY2R, PSME2, HS3ST3B1, DISC1, APPBP2, PNLIPRP1, ATP4B,
CD80, ZDHHC8BP, SCT, TUBB1, PLEKHA8P1, LOX, PRNP, NGB, ROR1, OAS1, EBI3, SP140L, SLCO2A1, PDE7B, KRT6B, STAT2, TRIM14, TUBB6, HPN, VDR, CSH2, SYN3, KIF17, IL3, CDK4,
ST18, SLC38A6, IFNA2, AFAP1, GYS2, UPK1B, TFAP2B, F7, XPOT, TRIP4, UPB1, SERPINB3, CSH1, IL33R, GPC1, QSOX1, LILRB5, IFIT5, AP3B1, KIAA1614, PSME1, MS4A4A, PRMT8, DCUN1D1, RAI14,
FAM174C, S100A7, TUT7, TTC22, CABP1, TPRA1, CLEC4A, CACNA1D, ZNF493, KRT35, CYP2F1, FGF23, KIAA0319L, ATP12A, H2AC4, GRP, USH2A, PMS2P4, TIGAR, FKBP15, ANO3, PTPN1, LAMC1, H1-5, ZNF81,
PRKCE, OR3A1, TUBA8, MUC16, CSN3, S100A5, ALPG, ERMAP, ANKFY1, STAB1, ZNF274, CYP4A22, CEACAM4, PSMB9, ELSPBP1, TMOD2, PHF10, GPR37L1, C9, ITGAX, NRTN, NEUROG2, OSER1, ZNF460, TNNI2,
ZNF41, HAND2, SMIM7, LOC100507424, ADAM10, INHBA, GAPDHS, ZNF219, PRKN, CYP17A1, WDR44, ZNF362, LOC440792, SERPINE1, TFG, CACNA1G, PTPRM, LNPEP, ZNF280D, WNT5A, ZPR1P1, LAMA4, IL1B, CRABP1, PDPN,
CD3D, PPIAL4A, PKP2, TPM1, IRF7, LLPH, COPS2, ANP32CP, CDKN2A-AS1, ITGA2B, GP5, ZBTB7C, GDAP1L1, ABL2, IL9, CCL2, CYSLTR1, TTYH1, TINF2, MC2R, CYP46A1, COBLL1, RFX7, MAP3K20, ADH1B,
CSHL1, C1GALT1C1, CRYBA4, CPPED1, MYH13, IRS4, ATG7, OR3A2, CCT2, OTOF, TRPM3, LIG4, LOC1720, METTL5, RRAGC, RAB32, DDIT3, GABARAPL1, DDAH1, CCL1, S100G, SLC17A2, WT1, GPR88, TNP2,
EDDM3B, LAIR2, GTF2H1, NPY5R, FPR2, ZNF132, EBNA1BP2, SHBG, PIK3R5, COL4A1, NOTCH2NLA, RUFY1, BPY2, CX3CR1, IKBKE, HPS5, PEX12, RASAL2, PLA2G1B, HTR3A, ATP10D, PCDHGA11, ZNF544, ASMT, ZNF415,
PTPRS, SNX3, IGH, DKFZP434C153, PRKAG1, ITGAM, NPC2, PSMB1, H2BC14, WDR73, SLC7A11, FOXD3, GBX1, RIMS1, BMP8B, OR10H2, LILRA3, TAB2, TAS2R7, HTR7, PRAMEF11, NEK7, SPRR1B, CASS4, IL18RAP,
NAT8, LOC100506571, SHANK1, FXYD7, SEC62, P2RY13, DPYS, KCNV2, CDYL, SAMD14, IAPP, PFDN5, TRIM25, ECHDC1, ZIC3, CLIP4, TTTY15, BPESC1, HRK, ZNF135, RAB9BP1, SMPD3, ELAVL4, LTC4S, ATP2B3,
APOBEC1, MYOD1, SPINT3, ADRA2B, NOP14-AS1, KCNA10, SPRYD7, SIRT7, LGI1, SNAP91, SLC2A6, PRG3, MGC4859, TCF21, PCMT1, RXYLT1, RNF17, GDF5, WSCD1, SLIT1, DIO2, TENM4, FSTL3, PLCH1, BICDL1,
TNIP3, TRIM22, CTAGE11P, CYBRD1, KLKB1, LRRC19, IGFBP6, TACR1, PKDREJ, KLHL28, GBE1, BMP3, LOC100507630, CADM4, FLJ13224, BTRC, ADAM7, CNTN2, KIF18A, PARP6, TGM4, CSNK1G1, KRT37, OR10C1, YIPF5,
ETV7, BFSP2, PLSCR2, SMURF2, ZNF350, KSR1, BTD, RHEB, SLC12A1, PRO2012, TLE4, ABAT, RYR3, TAAR2, NCOA4, MED31, CYP21A2, KCNIP2, CRNN, HDC, MAG, DGCR6L, IGLV6-57, CRYBG2, IL15RA,
RFPL3S, ADPGK, PROC, ARL8B, DAAM1, TBC1D9B, CD28, NPPC, ODAM, CCDC40, INS, CNOT2, PCDH8, AVPR2, LIPF, C8orf44, STK10, XCR1, PI4K2A, IL2, TDRD1, PANX1, USP15, CYTH3, ACSM1,
VWA7, SDK2, TSSK1B, ELOVL1, SYNC, ECI2, ZNF304, DLX5, SRPK3, MMP20, GNPDA1, GRIK1, LANCL2, GK2, TRIM8, P2RY14, FOLH1B, ROS1, FHL2, CCAR2, PPCS, ANXA2, MYOM1, OPRM1, OR2F2,
BCL2L10, AQP5, IL36R, MARCO, AMOT, LINC00597, CCL13, CYP2R1, GFPT2, KRT16, SLAMF8, DSG3, TPH1, TNFSF15, PRPS1, CXCR6, KANSL2, EVI5, IMPG1, HEXB, ANOS1, RUNDC3A, TSPO2, DPP8, TPBG,
ETV3, CLCA4, SLC25A44, CXCL9, C2orf42, RGS9, PRM2, ORMDL2, DDX10, MTUS2, PAX1, CD1D, CFAP45, DNAI7, MTMR7, RGS11, FTL, RIGI, SOX3, TRDN, CTNNA2, LIPA, TLR2, FLNB, POM121L2,
SQOR, TBC1D2, ZNF778, ADM, OR2J2, CLIC3, PIEZO2, CD248, CHI3L2, CTIF, LRRFIP2, DSPP, SLC25A24, GATA2, GHRH, FABP3, CMKLR1, IGKV1-5, HEG1, NELL1, MPZ, ZNF35, PACRG, TEX14, SBSPON,
ZNF440, H2BC3, PENK, DHX58, DNAJC1, DNAJB12, SLC35E3, CD3E, ONECUT1, NKG7, MICA, WNT2B, FCER2

Low expression (493):
NPRL2, SUPT3H, DNM2, HOOK2, PAPSS1, GRPR, BAP1, RNASEH2A, ZNF184, PTCH2, CENPB, BDH2, SUSD4, MGRN1, PRCP, MICU1, STOML2, PARK7, HACL2, MAPRE2, KDM1A, NTAN1, PGAP6, ACD, NELFCD,
XRCC5, MMD, IER2, DUS2, FKBP1A, CKLF, KHDRBS1, SPRING1, DCP1A, SF3A2, ADD3, CDIPT, R3HCC1, TNPO2, NCBP3, STIM1, PPP1R8, PAGR1, IARS2, TMX4, TECR, SPG7, RAB17, FH, CRYZ,
PHACTR4, APBB1, MDC1, MTR, GMDS, TYRO3, CTDSP1, ZBED4, RBBP8, HDHD5, DHX15, FTO, RFNG, GSPT1, COG4, SH3BGRL, SMARCAL1, DHPS, TERF1, GREB1L, HIRIP3, CCNI, ZDHHC18, FYCO1, RPAP1,
DARS1, RBPJ, TAF12, USP7, GUK1, ALDH7A1, PKN1, STAU2, CDC25B, ELF2, SRP9, PRDX2, INTS7, SLC35E2B, TOMM20, PPP1R12B, AP4M1, DNAJC16, TAC3, CHGA, AGPAT5, TAFAZZIN, ATP6V0C, HSD17B11, NT5DC2,
FAM162A, SRSF8, FHOD1, MTHFSD, CARM1, FHL3, PHF8, RHBDF1, KIFAP3, GSTM2, PAFAH1B3, UBE4B, IFT52, CYP27B1, FBXO42, PHKA1, PHEX, AP1G1, PTMA, CHCHD7, NSL1, PTPN18, SEMA4A, KDELR1, IDH3B,
EDC4, USP48, CLCN3, TM4SF5, NUDT4, LARP7, SPHK2, IL1RAPL2, ARSA, DHX38, MXI1, CPNE3, WDR59, ACAA2, TYK2, CHEK2, MFN2, RBL2, DEFB4A, AIF1, RPS2, NUP50, SCAMP5, NAT1, RFC3,
RNPS1, AGPAT1, ZNF266, NAGA, CPSF1, INAVA, LZTFL1, FUCA1, CBX4, CBFB, SMARCA5, TMEM39B, GM2A, RERE, GPR15, PAN2, PPP1R14D, GPR12, HIRA, RFWD3, PBRM1, HDAC1, KCTD3, CD2BP2, PCIF1,
FKBP14, GDPD3, DIO3, TMPRSS11D, MTFR1, RAB36, TBC1D1, ADM2, SLC35H1, CA5A, AK1, EXTL2, STX10, CALR, TBC1D17, ARMH3, PC, CTCF, RNF187, TBC1D31, OR10H3, TSPAN13, ERI3, ZMAT4, GJB4,
CLDN15, TNIP2, COX17, EFR3B, PRKCSH, EFNA3, IPO13, CATSPERZ, PKD1P1, PTPRA, AVPR1B, AFF4, SPTA1, IQSEC1, LARS2, GNE, HIC2, UCKL1, TMEM39A, GAK, POGLUT1, NDUFS1, CDK11A, CFDP1, ZXDC,
SREBF2, POLR3D, NLK, ODF2, GNAI2, RNF40, LEPROTL1, NOC2L, SLC6A12, FAM86B1, STUB1, BPNT2, GAR1, GNPAT, FAM193A, ARF1, LCMT1, PMPCA, IL19, MAZ, GTF3C1, SPMAP2, MST1, BABAM2, ILF3,
GLYR1, GMCL1, EXTL3, SMYD2, WDR12, GTF3A, PAICS, GET1, GABARAPL2, KCNMB4, EIF3D, ACOT7, PILRB, DENND4B, PARN, MRPL2, YTHDF2, PANK4, PARP1, PEF1, BRD7, GNAS, CSNK2A1, ANGEL2, RPUSD2,
FOSB, LOC399491, EMC8, PLA2G12A, KCNH4, SF3B3, CNOT9, THAP11, KARS1, DFFA, HLTF, LOC155060, GGH, TUFM, FOXK2, QTRT1, LANCL1, SRSF10, MED28, TBC1D10B, SNRPD1, MYOZ1, CRTC1, ESS2, NDUFA6,
ZC4H2, SGTA, IGLV2-23, H1-10, GPRIN2, NIF3L1, LCP1, HSBP1, LARP1, PI4KA, ZBTB5, C22orf46P, ADAT1, WDR26, COX4I1, PRKD3, XPO7, ANKRD17, ZCCHC14, ARID1A, GATB, GLG1, SPCS1, NOL9, FEV,
CTLA4, FOS, RNF4, AKAP8, KLK10, EML4, DPM3, WASF2, MAN1C1, UBAP2L, RPL13, KNOP1, MEGF9, TARS2, NELFA, HAUS3, RAB4A, PRPSAP1, EXOSC5, DVL1, CISH, C1orf54, CAPN5, TMEM14A, AIP,
POGLUT2, NDUFB4, HNRNPR, TMEM8B, PRL, RPS20, TRIM15, IFT81, ARID4B, PSRC1, SNTA1, KLRK1, NNT, SIGMAR1, UBE2I, GPSM3, KCNMB1, OGFOD1, ZBTB35, ARHGEF16, FBXO7, RPL22, ZNHIT2, ALOX15B, AGTPBP1,
ANG, PLA2G6, CIAPIN1, MARCKSL1, TRA2B, PIH1D1, CCP110, XPNPEP2, ATF6B, ZNF593, GNB1, MARCHF2, RPA2, ECSIT, CHD4, CENPS, PLA2G2D, PLOD1, FOXJ2, CNOT1, PIGV, SPAG16, SNRPB, HMGB1, ATP6V0E2,
E2F4, DCAF10, CASD1, SRRM2, TBL3, LYRM1, SHOX, TOPORS, ACSBG2, CHMP1A, GRAMD4, RPL13P5, CIAO2B, ACP6, SYT2, SMARCA4, YPEL1, SPSB3, AIDA, NAA80, MPHOSPH8, TFCP2L1, FAM153A, CNR2, MPST,
RAD23A, DMAC2, PDS5A, NCOA2, PPAT, GNB2, RALY, OVGP1, CASC3, SLC25A15, TG, SLC25A37, RHOT2, PMVK, EEF2KMT, MLEC, RBM42, SIRT1, KCTD5, SLC43A1, AUH, CDC37, AGAP1, UBE3A, MOSPD3,
CROCCP2, GNL3, PCBP1, BBLN, TTLL3, TOM1L2, IRGC, STEAP1, ATP5MC3, GRHL2, RIPK4, SPECC1L, FZD7, TRPM8, CHRM5, HCFC1R1, SYNGR3, BAG6, YWHAE, HNRNPH3, NUDT21, NFATC2IP, CAMK2N1, DNAJC15, DLST,
MYL6B, CHCHD2, SINHCAF, MSL1, ERO1A, CDK2AP2, TMEM187, CSRP2, RSAD1, LMNB1, AGPAT3, TSNAX, NUBP1, ECEL1, MCAT, PDXDC1, POLR3E, FAM89B
